# Mucinous Gastric Carcinoma

Organism: Homo sapiens
Source: Harmonizome dataset DisGeNET Gene-Disease Associations
Set type: disease
Association: gene-disease associations curated from genetic association studies
Measurement: genetic association by data aggregation from genome-wide association and other genetic association studies

Genes (15):
ARID1A, EGFR, ERBB2, KDM6A, KMT2B, KMT2C, KMT2D, MUC1, MUC2, MUC3A, MUC5AC, MUC6, MYH9, PTP4A3, RHOA

Link: https://www.disgenet.org/browser/0/1/0/C4531083
